Organism: Homo sapiens
Source: DGIdb

Targets (4):
- AURKA (aurora kinase A): inhibitor; TALC
- FGFR3 (fibroblast growth factor receptor 3): inhibitor; TALC
- FLT3 (fms related receptor tyrosine kinase 3): inhibitor; MyCancerGenome, TALC
- KDR (kinase insert domain receptor): inhibitor; TALC

Compound: ENMD-0276
